MP:0010819 primary atelectasis
Mus musculus, Enrichr library MGI Mammalian Phenotype 2017

Set type: genes associated with a phenotype

Genes (19):
Abca3, Agrn, Anp32b, Clec1b, Dph1, Fstl1, Gskip, Hat1, Hhip, Igf1, Lhx4, Madd, Mnx1, Nabp2, Nedd4l, Slc32a1, Snx5, Stac3, Syk
